Compound: PDGF RTK Inhibitor
Species: Homo sapiens
Database: DSigDB
Evidence: kinase inhibitor profiling, RBC panel

Targets (9):
- AURKB (aurora kinase B): 4.31% of control activity at 0.5uM
- BLK (BLK proto-oncogene, Src family tyrosine kinase): 8.59% of control activity at 0.5uM
- CSF1R (colony stimulating factor 1 receptor): 10.48% of control activity at 0.5uM
- HCK (HCK proto-oncogene, Src family tyrosine kinase): 4.94% of control activity at 0.5uM
- LCK (LCK proto-oncogene, Src family tyrosine kinase): 1.62% of control activity at 0.5uM
- MAP4K5 (mitogen-activated protein kinase kinase kinase kinase 5): 11.09% of control activity at 0.5uM
- PDGFRA (platelet derived growth factor receptor alpha): 12.5% of control activity at 0.5uM
- SLK (STE20 like kinase): 6.2% of control activity at 0.5uM
- STK10 (serine/threonine kinase 10): 11.95% of control activity at 0.5uM
